myotube differentiation involved in skeletal muscle regeneration
Danio rerio, Gene Ontology annotations

The process in which a relatively unspecialized cell acquires specialized features of a myotube cell. Myotube differentiation starts with myoblast fusion and the appearance of specific cell markers (this is the cell development step). Then individual myotubes can fuse to form bigger myotubes and start to contract. This process occurs as part of the process of skeletal muscle regeneration. Myotubes are multinucleated cells that are formed when proliferating myoblasts exit the cell cycle, differentiate and fuse.

Identifier: GO:0014908
Parent terms: is a myotube differentiation; part of skeletal muscle tissue regeneration
Child terms with annotated genes: myotube cell development involved in skeletal muscle regeneration (1)
Aspect: biological process
Evidence codes: ISS sequence or structural similarity

Genes annotated directly (1):
- tmem182a (transmembrane protein 182a): involved in, ISS
